Organism: Homo sapiens
Source: DSigDB
Evidence: ChEMBL activity

Targets (1):
- MAPK14 (mitogen-activated protein kinase 14)

Compound: CHEBI:45116
